nucleotide-excision repair involved in interstrand cross-link repair
Dictyostelium discoideum, Gene Ontology annotations

Any nucleotide-excision repair that is involved in interstrand cross-link repair.

Identifier: GO:1901255
Synonyms: NER involved in ICL repair; NER involved in interstrand cross-link repair; nucleotide-excision repair involved in ICL repair
Parent terms: is a nucleotide-excision repair; part of interstrand cross-link repair
Aspect: biological process
Evidence codes: IBA biological aspect of ancestor

Genes annotated directly (1):
- ercc4 (DNA excision repair protein 4): involved in, IBA
